Organism: Nakaseomyces glabratus CBS 138
Source: Gene Ontology annotations
Aspect: cellular component
Evidence codes: IDA direct assay; IEA electronic annotation; IGI genetic interaction; ISA sequence alignment

Genes annotated directly (32):
- CDR1 (pleiotropic drug resistance family ABC transporter): located in, IDA PMID:37490387; ISA PMID:10543759
- RHO1 (Rho family GTPase RHO1): located in, IDA PMID:41087328
- CAGL0D04708g: located in, IDA PMID:37490387
- CAN1: located in, IDA PMID:37005249
- TPO1_2 (MFS transporter): located in, IDA PMID:26512119
- CNH1: located in, IDA PMID:20941577; IDA PMID:20942808
- SNQ2 (pleiotropic drug resistance family ABC transporter): located in, IGI with SGD:S000002418 PMID:18312269; ISA PMID:18312269; IEA
- INP53 (INP53): located in, IDA PMID:41087328
- PDH1 (putative 2-methylcitrate dehydratase): located in, IGI with SGD:S000005679 PMID:12557277; ISA PMID:9661006
- TPO3: located in, IDA PMID:24576949
- ENA1: located in, IDA PMID:20942808
- FLR2 (MFS transporter): located in, IDA PMID:28066366
- GAS2 (1,3-beta-glucanosyltransferase): located in, IGI with SGD:S000004924 PMID:11495979
- HXT6/7 (sugar porter family MFS transporter): located in, IDA PMID:36271293
- AQY1 (aquaporin family protein): located in, IDA PMID:41087328
- HXT4/6/7 (sugar porter family MFS transporter): located in, IDA PMID:36271293
- QDR2 (cation transporter): located in, IDA PMID:23629708
- OSH2 (oxysterol-binding protein related protein OSH2): located in, IDA PMID:41087328
- SIT1: located in, IDA PMID:21445236
- AQR1 (Aqr1p): located in, IDA PMID:23805133
- PMA1 (H(+)-exporting P2-type ATPase PMA1): located in, IDA PMID:41087328; IDA PMID:37490387; IDA PMID:33562124
- TPO4 (Tpo4p): located in, IDA PMID:33573089
- FPS1 (Fps1p): located in, IDA PMID:37490387
- FLR1 (MFS transporter): located in, IDA PMID:28066366
- FTR1 (high-affinity iron permease FTR1): located in, IDA PMID:37490387
- FKS2: located in, IDA PMID:41087328
- CYN1 (amino acid permease): located in, IDA PMID:21507960
- TPO1_1: located in, IDA PMID:26512119
- PIL1 (lipid-binding protein PIL1): located in, IDA PMID:37490387
- FKS1 (1,3-beta-D-glucan synthase): located in, IDA PMID:41087328
- RSP5 (NEDD4 family E3 ubiquitin-protein ligase): located in, IDA PMID:37490387
- GAS1: located in, IGI with SGD:S000004924 PMID:11495979

Genes annotated directly: located in, IEA (14):
CAGL0D00418g, CAGL0F05269g, CAGL0G08558g, STE11, CAGL0F05885g, CAGL0I10494g, CAGL0I02508g, CAGL0E05940g, HXT3, CAGL0E01353g, CAGL0G05566g, CAGL0I04312g, CAGL0A02948g, ECM7

Further genes annotated to more specific terms (15):
CAGL0A03718g, CAGL0C02453g, CAGL0E06160g, CAGL0F06545g, CAGL0G02453g, CAGL0G02827g, CAGL0I08195g, CAGL0I08833g, CAGL0I09218g, CAGL0J11396g, CAGL0K03487g, CAGL0L12144g, CAGL0M11968g, FTH1, STE2

GO term: plasma membrane
The membrane surrounding a cell that separates the cell from its external environment. It consists of a phospholipid bilayer and associated proteins.
Identifier: GO:0005886
Synonyms: cell membrane; cellular membrane; cytoplasmic membrane; plasmalemma
Parent terms: is a membrane; part of cell periphery
Child terms with annotated genes: cytoplasmic side of plasma membrane (5); extrinsic component of plasma membrane (2); medial membrane band (1); plasma membrane region (13); plasma membrane protein complex (6)
